Disease: pheochromocytoma/paraganglioma syndrome 6
Species: Mus musculus
Database: Alliance of Genome Resources disease annotations
Description: A paraganglioma characterized by the development of neuroendocrine neoplasms, known as paragangliomas that has material_basis_in heterozygous mutation in the SLC25A11 gene on chromosome 17p13.
Identifier: DOID:0061221
Synonyms: Paragangliomas 6; PGL6; PPGL6; SLC25A11-RELATED CONDITION
Parent terms: is a Hereditary Paraganglioma-Pheochromocytoma Syndromes
Evidence codes: IEA electronic annotation

Associated genes (1):
- Slc25a11 (solute carrier family 25 (mitochondrial carrier oxoglutarate carrier), member 11): implicated via orthology, IEA based on SLC25A11 (Hsa)
